Panel: Congenital Disorders of Glycosylation
Organism: Homo sapiens
Source: PanelApp Australia gene panels (green: diagnostic grade; amber: borderline; red: low evidence)
This panel was developed and is maintained by VCGS. It has been compared against the Genomics England PanelApp 'Congenital Disorders of Glycosylation' panel v2.4 with all discrepancies resolved and reciprocal feedback provided to Genomics England.
Parent terms: is a Metabolic disorders

Genes on the panel (141):
- ALG10 (ALG10 alpha-1,2-glucosyltransferase): red, (biallelic; Congenital disorder of glycosylation, MONDO:0015286, ALG10-related) PMID:33798445
- LARGE1 (LARGE xylosyl- and glucuronyltransferase 1): green, (biallelic; Muscular dystrophy-dystroglycanopathy (congenital with brain and eye anomalies), type A, 6 613154; Muscular dystrophy-dystroglycanopathy (congenital with impair)
- ALG13 (ALG13 UDP-N-acetylglucosaminyltransferase subunit): green, (x-linked; Congenital disorder of glycosylation, type Is (MIM# 300884)) PMID:22492991 PMID:28887793
- SRD5A3 (steroid 5 alpha-reductase 3): green, (biallelic; Congenital disorder of glycosylation, type Iq, MIM# 612379; Kahrizi syndrome, MIM# 612713) PMID:32424323
- FKRP (fukutin related protein): green, (biallelic; Muscular dystrophy-dystroglycanopathy (congenital with brain and eye anomalies), type A, 5 613153; Muscular dystrophy-dystroglycanopathy (congenital with or wit)
- SLC37A4 (solute carrier family 37 member 4): green, (monoallelic; Congenital disorder of glycosylation, type IIw, MIM# 619525) PMID:32884905 PMID:33728255
- PGAP3 (post-GPI attachment to proteins phospholipase 3): green, (biallelic; Hyperphosphatasia with mental retardation syndrome 4, MIM# 615716, MONDO:0014318) PMID:24439110 PMID:29620724
- FKTN (fukutin): green, (biallelic; Muscular dystrophy-dystroglycanopathy (congenital with brain and eye anomalies), type A, 4 253800; Muscular dystrophy-dystroglycanopathy (congenital without men)
- DPM1 (dolichyl-phosphate mannosyltransferase subunit 1, catalytic): green, (biallelic; Congenital disorder of glycosylation, type Ie, MIM# 608799) PMID:23856421 PMID:16641202
- GALNT2 (polypeptide N-acetylgalactosaminyltransferase 2): green, (biallelic; Congenital disorder of glycosylation, type IIt, MIM# 618885) PMID:32293671
- PAPSS2 (3'-phosphoadenosine 5'-phosphosulfate synthase 2): red, (biallelic; Brachyolmia 4 with mild epiphyseal and metaphyseal changes MIM#612847) PMID:22791835 PMID:25594860
- FCSK (fucose kinase): green, (biallelic; Congenital disorder of glycosylation with defective fucosylation 2, MIM#	618324) PMID:30503518 PMID:35718084
- PIGF (phosphatidylinositol glycan anchor biosynthesis class F): red, (biallelic; Onychodystrophy, osteodystrophy, impaired intellectual development, and seizures syndrome, MIM# 619356) PMID:33386993
- MAN1B1 (mannosidase alpha class 1B member 1): green, (biallelic; Mental retardation, autosomal recessive 15, MIM#614202)
- POMK (protein O-mannose kinase): green, (biallelic)
- DHDDS (dehydrodolichyl diphosphate synthase subunit): green, (biallelic; Congenital disorder of glycosylation, type 1bb, MIM# 621567) PMID:27343064 PMID:21295283
- SSR4 (signal sequence receptor subunit 4): green, (x-linked; Congenital disorder of glycosylation, type Iy, MIM#300934)
- SLC35D1 (solute carrier family 35 member D1): green, (biallelic; Schneckenbecken dysplasia 269250, MONDO:0010013; O-xylosyl/N-acetylgalactosaminylglycan synthesis deficiencies (Disorders of protein O-glycosylation)) PMID:17952091 PMID:19508970
- CHSY1 (chondroitin sulfate synthase 1): green, (biallelic; Temtamy preaxial brachydactyly syndrome, MIM# 605282, MONDO:0011533; CHSY1-CDG (Disorders of protein O-glycosylation, O-mannosylglycan synthesis deficiencies)) PMID:21129728 PMID:21129727
- OSTC (oligosaccharyltransferase complex non-catalytic subunit): red, (biallelic; Oligosaccharyltransferase complex-congenital disorders of glycosylation)
- ALG8 (ALG8 alpha-1,3-glucosyltransferase): green, (biallelic; Congenital disorder of glycosylation, type Ih, MIM# 608104) PMID:26066342
- POMT2 (protein O-mannosyltransferase 2): green, (biallelic; Muscular dystrophy-dystroglycanopathy (congenital with brain and eye anomalies), type A, 2 613150; Muscular dystrophy-dystroglycanopathy (congenital with mental)
- PIGB (phosphatidylinositol glycan anchor biosynthesis class B): green, (biallelic; Developmental and epileptic encephalopathy 80, MIM# 618580; Acrofrontofacionasal dysplasia 1, MIM# 201180) PMID:31256876 PMID:34400385
- TRAPPC11 (trafficking protein particle complex subunit 11): amber, (biallelic; Muscular dystrophy, limb-girdle, autosomal recessive 18 MIM# 615356) PMID:23830518 PMID:26322222
- SEC23B (SEC23 homolog B, COPII component): green, (biallelic; Dyserythropoietic anemia, congenital, type II 224100; COPII component SEC23B (Disorders of multiple glycosylation and other glycosylation pathways, V-ATPase def) PMID:19561605 PMID:19621418
- VMA22 (vacuolar ATPase assembly factor VMA22): green, (biallelic; Congenital disorder of glycosylation, type IIo (MIM# 	616828)) PMID:26833332
- PIGT (phosphatidylinositol glycan anchor biosynthesis class T): green, (biallelic; Multiple congenital anomalies-hypotonia-seizures syndrome 3, MIM#	615398, MONDO:0014165) PMID:30976099 PMID:25943031
- COG3 (component of oligomeric golgi complex 3): amber, (biallelic; Congenital disorder of glycosylation, type IIbb, MIM# 620546) PMID:37711075
- SLC39A8 (solute carrier family 39 member 8): green, (biallelic; Congenital disorder of glycosylation, type IIn , MIM#616721) PMID:26637978 PMID:26637979
- B4GALT7 (beta-1,4-galactosyltransferase 7): green, (biallelic; Ehlers-Danlos syndrome, spondylodysplastic type, 1, 130070) PMID:23956117 PMID:24755949
- PGM3 (phosphoglucomutase 3): green, (biallelic; Immunodeficiency 23, MIM# 615816; PGM3-CDG, MONDO:0014353) PMID:30578875 PMID:31231132
- SLC35A1 (solute carrier family 35 member A1): green, (biallelic; Congenital disorder of glycosylation, type IIf, MIM# 603585) PMID:28856833 PMID:23873973
- VMA12 (vacuolar ATPase assembly factor VMA12): green, (biallelic; Congenital disorder of glycosylation, type IIp	MIM# 616829) PMID:26833330 PMID:29321044
- MAGT1 (magnesium transporter 1): green, (x-linked; Congenital disorder of glycosylation, type Icc  (MIM# 	301031); Immunodeficiency, X-linked, with magnesium defect, Epstein-Barr virus infection and neoplasia (M) PMID:31036665 PMID:31714901
- FUT8 (fucosyltransferase 8): green, (biallelic; Congenital disorder of glycosylation with defective fucosylation, 618005) PMID:29304374
- COG5 (component of oligomeric golgi complex 5): green, (biallelic; Congenital disorder of glycosylation, type IIi, MIM# 613612) PMID:23228021 PMID:31572517
- ALG11 (ALG11 alpha-1,2-mannosyltransferase): green, (biallelic; Congenital disorder of glycosylation, type Ip, MIM#	613661) PMID:30676690
- POFUT1 (protein O-fucosyltransferase 1): amber, (monoallelic; Dowling-Degos disease 2 (MIM# 615327)) PMID:23684010 PMID:29452367
- PIGL (phosphatidylinositol glycan anchor biosynthesis class L): green, (biallelic; CHIME syndrome, MIM# 280000, MONDO:0010221) PMID:22444671 PMID:31535386
- GMPPA (GDP-mannose pyrophosphorylase A): green, (biallelic; Alacrima, achalasia, and impaired intellectual development syndrome (MIM# 615510)) PMID:24035193 PMID:28574218
- CHST3 (carbohydrate sulfotransferase 3): green, (biallelic; Spondyloepiphyseal dysplasia with congenital joint dislocations, MIM# 143095) PMID:18513679
- SSR3 (signal sequence receptor subunit 3): amber, (biallelic; Congenital disorder of glycosylation) PMID:30945312
- STT3A (STT3 oligosaccharyltransferase complex catalytic subunit A): green, (both monoallelic and biallelic; Congenital disorder of glycosylation, type Iw, AR, OMIM #615596; Congenital disorder of glycosylation, type Iw, autosomal dominant, MIM# 619714) PMID:23842455 PMID:30701557
- PIGV (phosphatidylinositol glycan anchor biosynthesis class V): green, (biallelic; Hyperphosphatasia with mental retardation syndrome 1, MIM# 239300, MONDO:0009398) PMID:20802478 PMID:22315194
- EXTL3 (exostosin like glycosyltransferase 3): green, (biallelic; Immunoskeletal dysplasia with neurodevelopmental abnormalities, MIM# 617425) PMID:28132690 PMID:28148688
- GPAA1 (glycosylphosphatidylinositol anchor attachment 1): green, (biallelic; Glycosylphosphatidylinositol biosynthesis defect 15, MIM#	617810) PMID:29100095
- DHRSX (dehydrogenase/reductase X-linked): green, (biallelic; Congenital disorder of glycosylation, type 1DD, MIM#	301133) PMID:38821050
- COG8 (component of oligomeric golgi complex 8): green, (biallelic; Congenital disorder of glycosylation, type IIh, MIM# 611182) PMID:17220172 PMID:28619360
- DPAGT1 (dolichyl-phosphate N-acetylglucosaminephosphotransferase 1): green, (biallelic; Congenital disorder of glycosylation, type Ij, MIM# 608093; DPAGT1-CDG MONDO:0011964) PMID:12872255 PMID:22492991
- MPDU1 (mannose-P-dolichol utilization defect 1): green, (biallelic; Congenital disorder of glycosylation, type If, MIM# 609180; MPDU1-CDG, MONDO:0012211) PMID:11733564 PMID:11733556
- GMPPB (GDP-mannose pyrophosphorylase B): green, (biallelic; Muscular dystrophy-dystroglycanopathy (congenital with brain and eye anomalies), type A, 14 (MIM# 615350); Muscular dystrophy-dystroglycanopathy (congenital wit)
- SLC35A3 (solute carrier family 35 member A3): green, (biallelic; Arthrogryposis, mental retardation, and seizures OMIM #615553; Skeletal dysplasia) PMID:28328131 PMID:24031089
- POMT1 (protein O-mannosyltransferase 1): green, (biallelic; Myopathy caused by variation in POMT1 MONDO:0700070)
- PIGK (phosphatidylinositol glycan anchor biosynthesis class K): green, (biallelic; Neurodevelopmental disorder with hypotonia and cerebellar atrophy, with or without seizures, MIM#	618879) PMID:32220290
- SLC10A7 (solute carrier family 10 member 7): green, (biallelic; Short stature, amelogenesis imperfecta, and skeletal dysplasia with scoliosis, MIM# 618363) PMID:30082715 PMID:29878199
- B3GAT3 (beta-1,3-glucuronyltransferase 3): green, (biallelic; Multiple joint dislocations, short stature, craniofacial dysmorphism, with or without congenital heart defects, MIM# 245600) PMID:26754439 PMID:31988067
- EXT1 (exostosin glycosyltransferase 1): green, (monoallelic; Exostoses, multiple, type 1 133700; Multiple exostoses type I (Disorders of protein O-glycosylation, O-xylosylglycan synthesis deficiencies)) PMID:7550340 PMID:9521425
- PIGS (phosphatidylinositol glycan anchor biosynthesis class S): green, (biallelic; Glycosylphosphatidylinositol biosynthesis defect 18	618143)
- SLC26A2 (solute carrier family 26 member 2): amber, (biallelic; Skeletal dysplasia (various)) PMID:11241838
- COG1 (component of oligomeric golgi complex 1): green, (biallelic; Congenital disorder of glycosylation, type IIg, MIM# 611209) PMID:16537452 PMID:19008299
- GORAB (golgin, RAB6 interacting): green, (biallelic; Geroderma osteodysplasticum MIM#231070) PMID:28807865
- TRAPPC9 (trafficking protein particle complex subunit 9): green, (biallelic; Intellectual developmental disorder, autosomal recessive 13	MIM#613192)
- PIGN (phosphatidylinositol glycan anchor biosynthesis class N): green, (biallelic; Multiple congenital anomalies-hypotonia-seizures syndrome 1, MIM# 614080, MONDO:0013563) PMID:21493957 PMID:24253414
- PMM2 (phosphomannomutase 2): green, (biallelic; Congenital disorder of glycosylation, type Ia 212065) PMID:21541725
- COG2 (component of oligomeric golgi complex 2): red, (biallelic; Congenital disorder of glycosylation, type IIq (MIM# 617395)) PMID:24784932
- DPM3 (dolichyl-phosphate mannosyltransferase subunit 3, regulatory): green, (biallelic; Muscular dystrophy-dystroglycanopathy (limb-girdle), type C, 15 , MIM#612937; Muscular dystrophy-dystroglycanopathy (congenital with impaired intellectual devel) PMID:31266720 PMID:28803818
- B4GALNT1 (beta-1,4-N-acetyl-galactosaminyltransferase 1): green, (biallelic; Spastic paraplegia 26, autosomal recessive (MIM #609195)) PMID:23746551 PMID:24103911
- EOGT (EGF domain specific O-linked N-acetylglucosamine transferase): green, (biallelic; Adams-Oliver syndrome 4 (MIM  #615297); scalp aplasia cutis congenita)
- ATP6AP2 (ATPase H+ transporting accessory protein 2): green, (x-linked; Congenital disorder of glycosylation, type IIr, MIM# 301045) PMID:29127204 PMID:29388887
- G6PC3 (glucose-6-phosphatase catalytic subunit 3): green, (biallelic; Dursun syndrome 612541; Neutropenia, severe congenital 4, autosomal recessive 612541) PMID:21385794
- MAN2A2 (mannosidase alpha class 2A member 2): amber, (biallelic; Congenital disorder of glycosylation, MONDO:0015286, MAN2A2-reated) PMID:36357165 PMID:40628855
- DDOST (dolichyl-diphosphooligosaccharide--protein glycosyltransferase non-catalytic subunit): green, (biallelic; DDOST-congenital disorder of glycosylation MONDO:0013789) PMID:22305527
- TRIP11 (thyroid hormone receptor interactor 11): red, (biallelic) PMID:29872333 PMID:20089971
- COG4 (component of oligomeric golgi complex 4): green, (biallelic; Congenital disorder of glycosylation, type IIj 613489) PMID:21185756 PMID:19494034
- RXYLT1 (ribitol xylosyltransferase 1): green, (biallelic; Muscular dystrophy-dystroglycanopathy (congenital with brain and eye anomalies), type A, 10, MIM# 615041, MONDO:0014022) PMID:23217329 PMID:23519211
- ALG2 (ALG2 alpha-1,3/1,6-mannosyltransferase): green, (biallelic; Congenital disorder of glycosylation, type Ii (MIM# 607906)) PMID:12684507 PMID:23404334
- OGT (O-linked N-acetylglucosamine (GlcNAc) transferase): green, (x-linked; Mental retardation, X-linked 106, MIM#	300997) PMID:28302723 PMID:28584052
- SLC35A2 (solute carrier family 35 member A2): green, (x-linked; Congenital disorder of glycosylation, type IIm (MIM #300896)) PMID:23561849 PMID:24115232
- XYLT2 (xylosyltransferase 2): green, (biallelic; Spondyloocular syndrome MIM# 605822) PMID:26027496 PMID:26987875
- CHST6 (carbohydrate sulfotransferase 6): green, (biallelic; Macular corneal dystrophy, MIM# 217800, MONDO:0009020) PMID:11818380 PMID:16207214
- ALG12 (ALG12 alpha-1,6-mannosyltransferase): green, (biallelic; Congenital disorder of glycosylation, type Ig	607143) PMID:31481313
- POGLUT1 (protein O-glucosyltransferase 1): red, (biallelic; Muscular dystrophy, limb-girdle, autosomal recessive 21 (MIM# 617232), Dowling-Degos disease 4 (MIM# 615696)) PMID:27807076 PMID:24387993
- ALG3 (ALG3 alpha-1,3- mannosyltransferase): green, (biallelic; Congenital disorder of glycosylation, type Id, MIM# 601110) PMID:31067009
- B3GLCT (beta 3-glucosyltransferase): green, (biallelic; Peters-plus syndrome (MIM# 261540)) PMID:18199743 PMID:16909395
- B4GALT1 (beta-1,4-galactosyltransferase 1): green, (unknown)
- PIGU (phosphatidylinositol glycan anchor biosynthesis class U): amber, (biallelic; Glycosylphosphatidylinositol biosynthesis defect 21, OMIM #618590) PMID:31353022
- POMGNT2 (protein O-linked mannose N-acetylglucosaminyltransferase 2 (beta 1,4-)): green, (biallelic; Myopathy caused by variation in POMGNT2 MONDO:0700069)
- UGGT1 (UDP-glucose glycoprotein glucosyltransferase 1): green, (biallelic; Congenital disorder of glycosylation, type IICC, MIM# 621381)
- ALG6 (ALG6 alpha-1,3-glucosyltransferase): green, (biallelic; Congenital disorder of glycosylation, type Ic (MIM#603147)) PMID:10914684 PMID:27498540
- A4GALT (alpha 1,4-galactosyltransferase (P1PK blood group)): green, (biallelic; A4GALT-congenital disorder of glycosylation MONDO:0100587) PMID:12823750 PMID:15142124
- NUS1 (NUS1 dehydrodolichyl diphosphate synthase subunit): red, (biallelic; Congenital disorder of glycosylation, type 1aa, MIM#610463) PMID:25066056
- MGAT2 (alpha-1,6-mannosyl-glycoprotein 2-beta-N-acetylglucosaminyltransferase): green, (biallelic; Congenital disorder of glycosylation, type IIa, MIM# 212066; MGAT2-CDG, MONDO:0008908) PMID:8808595 PMID:11228641
- ALG14 (ALG14 UDP-N-acetylglucosaminyltransferase subunit): green, (biallelic; Myasthenic syndrome, congenital, 15, without tubular aggregates 616227; Intellectual developmental disorder with epilepsy, behavioral abnormalities, and coarse )
- ST3GAL3 (ST3 beta-galactoside alpha-2,3-sialyltransferase 3): green, (biallelic; Intellectual disability, autosomal recessive 12 MIM# 611090) PMID:23252400 PMID:21907012
- CHST14 (carbohydrate sulfotransferase 14): green, (biallelic; Ehlers-Danlos syndrome, musculocontractural type 1, MIM# 601776) PMID:26373698
- PIGH (phosphatidylinositol glycan anchor biosynthesis class H): green, (biallelic; Glycosylphosphatidylinositol biosynthesis defect 17, MIM# 618010) PMID:33156547 PMID:29573052
- ATP6AP1 (ATPase H+ transporting accessory protein 1): green, (biallelic; immunodeficiency-47 (MIM# 	300972))
- EXT2 (exostosin glycosyltransferase 2): green, (both monoallelic and biallelic; Seizures, scoliosis, and macrocephaly syndrome 616682; Exostoses, multiple, type 2 133701) PMID:30288735 PMID:30075207
- MAN2B2 (mannosidase alpha class 2B member 2): green, (biallelic; Congenital disorder of glycosylation type 1EE with or without immunodeficiency, MIM# 621140) PMID:38622837 PMID:35637269
- MOGS (mannosyl-oligosaccharide glucosidase): green, (biallelic; Congenital disorder of glycosylation, type IIb, MIM# 606056) PMID:31925597 PMID:30587846
- CAMLG (calcium modulating ligand): red, (biallelic; Congenital disorder of glycosylation type IIz, OMIM #: 620201)
- GET4 (guided entry of tail-anchored proteins factor 4): red, (biallelic; ?Congenital disorder of glycosylation,, type IIy MIM#620200) PMID:32395830
- PIGM (phosphatidylinositol glycan anchor biosynthesis class M): green, (biallelic; Glycosylphosphatidylinositol deficiency, MIM# 610293; portal vein thrombosis) PMID:31445883 PMID:16767100
- XYLT1 (xylosyltransferase 1): green, (biallelic; Desbuquois dysplasia 2, MIM# 615777; Baratela-Scott syndrome) PMID:30554721 PMID:24581741
- COG6 (component of oligomeric golgi complex 6): green, (biallelic; Congenital disorder of glycosylation, type IIl, MIM# 614576) PMID:20605848 PMID:23430903
- CRPPA (CDP-L-ribitol pyrophosphorylase A): green, (biallelic; Muscular dystrophy-dystroglycanopathy (congenital with brain and eye anomalies), type A, 7 614643; Muscular dystrophy-dystroglycanopathy (limb-girdle), type C, )
- GNE (glucosamine (UDP-N-acetyl)-2-epimerase/N-acetylmannosamine kinase): green, (biallelic; Nonaka myopathy 605820; Sialuria MIM#269921) PMID:12177386 PMID:12473753
- PIGA (phosphatidylinositol glycan anchor biosynthesis class A): green, (x-linked; Multiple congenital anomalies-hypotonia-seizures syndrome 2, MIM# 300868, MONDO:0010466) PMID:22305531 PMID:24357517
- STX5 (syntaxin 5): amber, (biallelic; congenital disorder of glycosylation MONDO#0015286, STX5-related) PMID:34711829
- PGM1 (phosphoglucomutase 1): green, (biallelic; Congenital disorder of glycosylation, type It 614921) PMID:24499211
- DPM2 (dolichyl-phosphate mannosyltransferase subunit 2, regulatory): green, (biallelic; Congenital disorder of glycosylation, type Iu, MIM#615042) PMID:23109149 PMID:33129689
- TMEM165 (transmembrane protein 165): green, (biallelic; Congenital disorder of glycosylation, type IIk, MIM# 614727; TMEM165-CDG, MONDO:0013870) PMID:22683087 PMID:28323990
- ALG1 (ALG1 chitobiosyldiphosphodolichol beta-mannosyltransferase): green, (biallelic; Congenital disorder of glycosylation, type Ik	608540) PMID:26931382
- SLC9A7 (solute carrier family 9 member A7): amber, (x-linked; Intellectual developmental disorder, X-linked 108, OMIM #301024) PMID:30335141
- STT3B (STT3 oligosaccharyltransferase complex catalytic subunit B): red, (biallelic; Congenital disorder of glycosylation, type Ix 615597) PMID:23842455
- LFNG (LFNG O-fucosylpeptide 3-beta-N-acetylglucosaminyltransferase): green, (biallelic; Spondylocostal dysostosis 3, autosomal recessive, MIM# 609813) PMID:9690472 PMID:16385447
- MPI (mannose phosphate isomerase): green, (biallelic; Congenital disorder of glycosylation, type Ib, MIM# 602579; MPI-CDG MONDO:0011257) PMID:12414827 PMID:9585601
- RFT1 (RFT1 glycolipid translocator homolog): green, (biallelic; Congenital disorder of glycosylation, type In, MIM# 612015; RFT1-CDG, MONDO:0012783) PMID:18313027 PMID:19701946
- PIGW (phosphatidylinositol glycan anchor biosynthesis class W): green, (biallelic; Glycosylphosphatidylinositol biosynthesis defect 11, MIM#	616025) PMID:24367057 PMID:27626616
- DSE (dermatan sulfate epimerase): red, (biallelic; Ehlers-Danlos syndrome, musculocontractural type 2 (MIM# 615539)) PMID:23704329
- ATP6V0A2 (ATPase H+ transporting V0 subunit a2): green, (biallelic; Cutis laxa, autosomal recessive, type IIA, MIM# 219200; Wrinkly skin syndrome, MIM#278250) PMID:29952037 PMID:22773132
- POMGNT1 (protein O-linked mannose N-acetylglucosaminyltransferase 1 (beta 1,2-)): green, (biallelic; Myopathy caused by variation in POMGNT1 MONDO:0700068)
- GALNT3 (polypeptide N-acetylgalactosaminyltransferase 3): green, (biallelic; Tumoral calcinosis, hyperphosphatemic, familial, 1, MIM# 211900) PMID:15133511 PMID:20358599
- GFPT1 (glutamine--fructose-6-phosphate transaminase 1): green, (biallelic; Myasthenia, congenital, 12, with tubular aggregates, 610542; Limb-girdle congenital myasthenic syndrome) PMID:21310273 PMID:30635494
- PIGP (phosphatidylinositol glycan anchor biosynthesis class P): green, (biallelic; Developmental and epileptic encephalopathy 55, MIM#	617599) PMID:31139695 PMID:32042915
- COG7 (component of oligomeric golgi complex 7): green, (biallelic; Congenital disorder of glycosylation, type IIe , MIM#608779) PMID:15107842 PMID:17356545
- NGLY1 (N-glycanase 1): green, (biallelic; Congenital disorder of deglycosylation, MIM# 615273; alacrima, movement disorder, microcephaly, abnormal LFTs) PMID:24651605 PMID:27388694
- PGAP2 (post-GPI attachment to proteins 2): green, (biallelic; Hyperphosphatasia with mental retardation syndrome 3, MIM# 614207, MONDO:0013628) PMID:23561846 PMID:23561847
- SLC35C1 (solute carrier family 35 member C1): green, (biallelic; Congenital disorder of glycosylation, type IIc, MIM# 266265, MONDO:0009953) PMID:11326279 PMID:12116250
- TUSC3 (tumor suppressor candidate 3): green, (biallelic; Mental retardation, autosomal recessive 7, MIM# 611093, MONDO:0012615; TUSC3-CDG (Disorders of protein N-glycosylation)) PMID:18452889 PMID:18455129
- CHST8 (carbohydrate sulfotransferase 8): red, (biallelic; Peeling Skin Syndrome) PMID:22289416 PMID:28204496
- B3GALNT2 (beta-1,3-N-acetylgalactosaminyltransferase 2): green, (biallelic; Muscular dystrophy-dystroglycanopathy (congenital with brain and eye anomalies, type A, 11, MIM# 615181; MONDO:0014071) PMID:23453667 PMID:33290285
- PIGO (phosphatidylinositol glycan anchor biosynthesis class O): green, (biallelic; Hyperphosphatasia with mental retardation syndrome 2, MIM# 614749, MONDO:0013882) PMID:22683086 PMID:31698102
- CSGALNACT1 (chondroitin sulfate N-acetylgalactosaminyltransferase 1): green, (biallelic; Congenital disorder of glycosylation; Skeletal dysplasia, mild, with joint laxity and advanced bone age, MIM# 618870) PMID:31705726 PMID:31325655
- B3GALT6 (beta-1,3-galactosyltransferase 6): green, (biallelic; Al-Gazali syndrome, MIM# 609465; Ehlers-Danlos syndrome, spondylodysplastic type, 2, MIM# 615349, MONDO:0014139) PMID:25149931 PMID:29443383
- SEC23A (SEC23 homolog A, COPII component): red, (biallelic; Craniolenticulosutural dysplasia (MIM# 607812)) PMID:16980979 PMID:21039434
- EDEM3 (ER degradation enhancing alpha-mannosidase like protein 3): green, (biallelic; Congenital disorder of glycosylation, type 2V, MIM# 619493) PMID:34143952
- ST3GAL5 (ST3 beta-galactoside alpha-2,3-sialyltransferase 5): green, (biallelic; Salt and pepper developmental regression syndrome 609056; GM3 synthase deficiency, MONDO:0018274) PMID:23436467 PMID:22990144
- VMA21 (vacuolar ATPase assembly factor VMA21): green, (x-linked; Myopathy, X-linked, with excessive autophagy (MIM#310440)) PMID:27916343 PMID:25809233
- ALG9 (ALG9 alpha-1,2-mannosyltransferase): green, (biallelic; Congenital disorder of glycosylation, type Il, MIM#608776; Gillessen-Kaesbach-Nishimura syndrome, MIM# 263210) PMID:28932688 PMID:25966638
- DOLK (dolichol kinase): green, (biallelic; DK1-CDG, MONDO:0012556; Congenital disorder of glycosylation, type Im, MIM# 610768) PMID:17273964 PMID:22242004
